Organism: Homo sapiens
Source: ChEA3 tissue library, ovary
Content: genes co-expressed with the factor in samples of this tissue

Co-expressed genes (300):
COX6B1P3 BOLA2P2 SLC18A2 PRH1 RPL7P26 KRT18P36 RPL12P27 CTC-505O3.1 RP11-719K4.3 RPL30P4 HMGB1P31 RP5-1061H20.3 RP11-1099M24.8 PARP4P3 CD160 RPS15AP24 LGALS4 GAPDHP67 INSL3 PCOTH RP11-383G10.3 RP11-734J24.1 HNRNPA1P19 RPS6P16 AC006539.2
SSMEM1 RP11-504G3.4 RPL21P121 SUMO2P3 TMEM238L GLYATL3 RP1-128O3.5 RPS15AP38 PCDH8P1 RP11-445N18.3 HMGB1P12 RP11-156F23.2 RP1-138B7.4 AC004938.5 RP11-319C21.1 RP1-49C23.1 OR7D4 RP11-230C9.1 RP11-160N1.11 C1orf53 RP11-701B6.1 MYO1A DAMA-236L13.19 CHCHD2P5 APOBEC1
RP11-378J18.6 RP11-123C5.5 AP000275.64 PRMT5P1 ATG4AP1 DEFA6 AC004837.3 OR7D1P RP11-68D16.1 RP4-682E18.1 MTND4P11 RP11-366L18.1 RP11-83M16.1 NIT1 RP11-535N6.2 RP11-626A5.2 RP11-416L21.1 AC024937.2 RP11-116B19.2 RP11-432I13.5 RP11-43A1.1 RP11-680G24.1 GPA33 RP11-169D4.3 AC005077.5
RP11-552E4.3 GAPDHP42 CYCSP38 EIF4E2P2 OR5AN1 CAMKMT PHGR1 AC004004.2 ZNF971P TRIM60P17 RPL7AP65 RP11-807E13.2 LY6G6D AIFM1P1 HSPE1P6 OLFM4 EIF4A2P4 EPS8L3 AC068533.7 ALG3P1 RPL21P103 RP11-111F5.6 CH17-248H7.3 UBE2V2P2 AC074121.4
PEBP1P2 RP11-240E2.2 ZC2HC1C NACAP5 RP11-16F15.2 APOOP4 RP1-177A13.1 RPL23AP15 CMB9-14B22.1 RP11-368M16.7 RP11-726G23.12 AC104634.3 TXNP4 PHB1P14 RP11-681N23.1 USP9YP4 RP11-400K9.1 RP1-273G13.2 RP11-26H16.1 RFKP2 RP11-366M4.1 RPL13AP23 RSL24D1P4 AC009965.1 RPL37P1
RP11-73B2.6 AP000281.1 HMGB1P9 RP11-200A13.2 HSPE1P2 RPL7P45 RP13-580B18.1 PABPC5 CA5BP1 ARPC3P5 NACAP6 DUX4L4 RP11-84H6.1 TPT1P14 ADPRM RP11-216M21.9 KB-226F1.4 MTCO1P42 KRT18P46 RP11-112N19.2 CTD-2515H24.1 DUX4L28 MCRIP2P1 PPIAP33 RP11-405A12.1
RPS12P18 ARL6IP1P3 FAM238B STX19 RP11-546B8.5 SFTPC CDX2 C8orf74 PPIAP11 RPL23AP18 PRH1-PRR4 DDC PDCL3P3 PFN1P11 FAM3D GSS RP11-203F10.6 CTD-2290P7.1 PPIAP19 RPL21P11 EEF1A1P21 KRT18P49 RP11-336N8.3 PDCD5P2 PSMD4P1
AC013262.1 SFTPA1 AC079922.2 CYP2S1 AC005019.2 ATF4P4 RPS20P2 RP1-7G5.5 AB019441.29 ZNF691 RP11-301G23.1 RPL3P10 RP11-151F5.2 UQCRBP1 LDHAP5 SMIM24 ZNF625-ZNF20 CXorf66 RP11-27M5.1 CABCOCO1 ZNF624 C11orf40 RP11-433O3.1 BBS4 SLC25A51
RPL12P36 RP11-1212A22.7 MBLAC1 CCT5P1 RP11-30K9.1 GGNBP1 CTD-2224J9.8 RP11-466F5.4 DPEP1 RP11-522B15.6 RP5-878I13.1 RP11-254G11.1 KRT18P66 RPS4XP7 SPDYE17 RP11-317B17.3 KRT18P48 GMCL2 NPIPB7 HNRNPCP4 IGHVII-28-2 MIPEP AC007041.2 METTL15P1 PPIAP6
AC021016.7 RP11-662B19.1 EEF1E1-BLOC1S5 RP11-436H11.1 POP5 RP4-706A16.3 CLRN3 ZSCAN9 MEP1A PPIAP16 AC097711.1 GIPC2 RAD21L1 AC018463.5 VTI1BP2 BANF1P2 RPS4XP11 PRSS3 H3P44 CES2 AC091633.2 RPL21P39 CTD-2244C20.1 RPL21P116 RP11-219G10.1
ZNF449 NANS ALDH9A1 NEK2P4 RP11-164A6.1 RPL30P7 RP11-330L19.2 RPL23AP78 CLCN1 RPL19P21 RPL21P65 RP11-57C19.2 LY6G6F PAICSP1 AP000347.4 GPR75-ASB3 RPL27AP RIDA VTI1BP1 RP11-12D5.5 RP11-603K19.1 RP11-407P18.1 CH17-39B16.1 EEF1GP4 RP1-303A1.1
RP11-613M5.2 AC009245.3 OR4G11P AC009362.2 THAP10 ZC3HC1 RPS27AP3 RPL30P14 ARHGDIG UBE2D4 TADA1 RP11-321A17.3 RPL34P18 RP11-173A6.2 HMGCS2 SERGEF RPS20P14 RP11-64D22.1 TRIM34 PIWIL1 RP3-507I15.1 RPL7P44 RP11-435F17.1 RP11-385J1.3 CTD-2267D19.4

Transcription factor: ZNF18 (zinc finger protein 18)
